microRNA set: GO0005977 glycogen metabolic process
Species: Homo sapiens
Database: miEAA, miRWalk GO mature

microRNAs (45):
hsa-let-7b-5p hsa-let-7c-5p hsa-let-7e-5p hsa-miR-103a-3p hsa-miR-10a-5p hsa-miR-122-5p hsa-miR-124-3p hsa-miR-125b-5p hsa-miR-138-5p hsa-miR-148b-3p hsa-miR-149-5p hsa-miR-155-5p hsa-miR-15a-5p hsa-miR-15b-5p hsa-miR-16-5p hsa-miR-17-5p hsa-miR-185-5p hsa-miR-18a-5p hsa-miR-192-5p hsa-miR-21-5p hsa-miR-215-5p hsa-miR-23a-3p hsa-miR-23b-3p hsa-miR-25-3p hsa-miR-26a-5p
hsa-miR-26b-5p hsa-miR-296-3p hsa-miR-30a-5p hsa-miR-335-5p hsa-miR-375-3p hsa-miR-421 hsa-miR-425-5p hsa-miR-484 hsa-miR-505-3p hsa-miR-590-3p hsa-miR-615-3p hsa-miR-744-5p hsa-miR-769-3p hsa-miR-769-5p hsa-miR-877-3p hsa-miR-92a-3p hsa-miR-92b-3p hsa-miR-93-5p hsa-miR-940 hsa-miR-98-5p
